# Rgl1

Organism: Mus musculus
Source: miEAA, miRTarBase mature

microRNAs (12):
- mmu-miR-190a-5p
- mmu-miR-1b-5p
- mmu-miR-362-3p
- mmu-miR-466i-3p
- mmu-miR-466c-3p
- mmu-miR-466m-3p
- mmu-miR-324-3p
- mmu-miR-466p-3p
- mmu-miR-329-3p
- mmu-miR-466b-3p
- mmu-miR-466o-3p
- mmu-miR-466f-3p
